Organism: Gallus gallus
Source: miEAA, miRBase Seed family mature

microRNAs (1):
gga-miR-1605

microRNA set: GGGUUUC
